# RNA transmembrane transporter activity

Organism: Mus musculus
Source: Gene Ontology annotations
Aspect: molecular function
Evidence codes: IBA biological aspect of ancestor; IEA electronic annotation; ISO sequence orthology

Enables the transfer of RNA, ribonucleic acid, from one side of a membrane to the other.

Genes annotated directly (3):
- Hnrnpa3 (heterogeneous nuclear ribonucleoprotein A3): enables, ISO; IEA
- Sidt1 (SID1 transmembrane family, member 1): enables, IBA
- Sidt2 (SID1 transmembrane family, member 2): enables, IBA

Identifier: GO:0051033
Parent terms: is a nucleic acid transmembrane transporter activity
